Organism: Rattus norvegicus
Source: Gene Ontology annotations
Aspect: cellular component
Evidence codes: ISO sequence orthology

Genes annotated directly (2):
- Ccnd3: part of, ISO
- Cdk4 (cyclin-dependent kinase 4): part of, ISO

GO term: cyclin D3-CDK4 complex
A protein complex consisting of cyclin D3 and cyclin-dependent kinase 4 (CDK4). Cyclins are characterized by periodicity in protein abundance throughout the cell cycle. Cyclin-dependent kinases represent a family of serine/threonine protein kinases that become active upon binding to a cyclin regulatory partner.
Identifier: GO:0097130
Parent terms: is a cyclin-dependent protein kinase holoenzyme complex
